Organism: Homo sapiens
Source: Orphanet rare diseases and associated genes

Associated genes (7):
- ACTA1 (actin alpha 1, skeletal muscle): disease-causing germline mutation(s)
- KBTBD13 (kelch repeat and BTB domain containing 13): disease-causing germline mutation(s), PMID:20301465 PMID:21104864
- KLHL41 (kelch like family member 41): disease-causing germline mutation(s) (loss of function), PMID:24268659
- MYPN (myopalladin): disease-causing germline mutation(s) (loss of function), PMID:28017374
- NEB (nebulin): disease-causing germline mutation(s)
- TPM2 (tropomyosin 2): disease-causing germline mutation(s), PMID:23378224 PMID:23413262
- TPM3 (tropomyosin 3): disease-causing germline mutation(s), PMID:7704029

Disease: Childhood-onset nemaline myopathy
Childhood onset nemaline myopathy, or mild nemaline myopathy is a type of nemaline myopathy (NMs) characterized by distal muscle weakness, and sometimes slowness of muscle contraction.
Identifier: ORPHA:171439
Parent terms: is a Nemaline myopathy; is a Qualitative or quantitative defects of alpha-actin; is a Qualitative or quantitative defects of nebulin; is a Qualitative or quantitative defects of tropomyosin
